# phosphoprotein phosphatase activity

Organism: Macaca mulatta
Source: Gene Ontology annotations
Aspect: molecular function
Evidence codes: IBA biological aspect of ancestor; IEA electronic annotation

Catalysis of the reaction: a phosphoprotein + H2O = a protein + phosphate. Together with protein kinases, these enzymes control the state of phosphorylation of cellular proteins and thereby provide an important mechanism for regulating cellular activity.

Genes annotated directly (7):
- SSH1 (slingshot protein phosphatase 1): enables, IBA; IEA
- PTPA (protein phosphatase 2 phosphatase activator): contributes to, IEA
- PPP2R2A (protein phosphatase 2 regulatory subunit Balpha): contributes to, IEA
- CTDSPL2 (CTD small phosphatase like 2): enables, IBA
- SSH3 (slingshot protein phosphatase 3): enables, IBA
- PPP2R1A (protein phosphatase 2 scaffold subunit Aalpha): contributes to, IEA
- SSH2 (slingshot protein phosphatase 2): enables, IBA

Genes annotated directly: enables, IEA (44):
- A0A5F7ZIA4
- CDC25A (cell division cycle 25A)
- CDC25B (cell division cycle 25B)
- CDKN3 (cyclin dependent kinase inhibitor 3)
- CTDP1 (CTD phosphatase subunit 1)
- DNAJC6 (DnaJ heat shock protein family (Hsp40) member C6)
- DUSP1 (dual specificity phosphatase 1)
- DUSP16 (dual specificity phosphatase 16)
- DUSP21 (dual specificity phosphatase 21)
- DUSP26 (dual specificity phosphatase 26)
- DUSP4 (dual specificity phosphatase 4)
- DUSP6 (dual specificity phosphatase 6)
- DUSP8 (dual specificity phosphatase 8)
- EPM2A (EPM2A glucan phosphatase, laforin)
- GAK (cyclin G associated kinase)
- HTT (huntingtin)
- LOC693756 (RNA polymerase II subunit A C-terminal domain phosphatase SSU72 like protein 2)
- LOC694255 (uncharacterized LOC694255)
- MTM1 (myotubularin 1)
- PPEF1 (protein phosphatase with EF-hand domain 1)
- PPEF2 (protein phosphatase with EF-hand domain 2)
- PPM1A (protein phosphatase, Mg2+/Mn2+ dependent 1A)
- PPM1B (protein phosphatase, Mg2+/Mn2+ dependent 1B)
- PPM1G (protein phosphatase, Mg2+/Mn2+ dependent 1G)
- PPM1H (protein phosphatase, Mg2+/Mn2+ dependent 1H)
- PPM1N (protein phosphatase, Mg2+/Mn2+ dependent 1N (putative))
- PPP1CA (protein phosphatase 1 catalytic subunit alpha)
- PPP1CB (protein phosphatase 1 catalytic subunit beta)
- PPP1R3D (protein phosphatase 1 regulatory subunit 3D)
- PPP1R3E (protein phosphatase 1 regulatory subunit 3E)
- PPP3R1 (protein phosphatase 3 regulatory subunit B, alpha)
- PPP5C (protein phosphatase 5 catalytic subunit)
- PTEN (phosphatase and tensin homolog)
- PTPMT1 (protein tyrosine phosphatase mitochondrial 1)
- PTPN1 (protein tyrosine phosphatase non-receptor type 1)
- PTPN11 (protein tyrosine phosphatase non-receptor type 11)
- PTPN12 (protein tyrosine phosphatase non-receptor type 12)
- PTPRF (protein tyrosine phosphatase receptor type F)
- PTPRS (protein tyrosine phosphatase receptor type S)
- SSU72 (SSU72 homolog, RNA polymerase II CTD phosphatase)
- TNS1 (tensin 1)
- TNS2 (tensin 2)
- TNS3 (tensin 3)
- UBLCP1 (ubiquitin like domain containing CTD phosphatase 1)

Further genes annotated to more specific terms (127):
- DUSP9 (dual specificity phosphatase 9)
- MTMR3 (myotubularin related protein 3)
- PDP1 (pyruvate dehydrogenase phosphatase catalytic subunit 1)
- PPM1L (protein phosphatase, Mg2+/Mn2+ dependent 1L)
- PPP2CA (protein phosphatase 2 catalytic subunit alpha)
- ACP1 (acid phosphatase 1)
- MTMR14 (myotubularin related protein 14)
- PTP4A3 (protein tyrosine phosphatase 4A3)
- PTPRM (protein tyrosine phosphatase receptor type M)
- PTPRJ (protein tyrosine phosphatase receptor type J)
- STYXL2 (serine/threonine/tyrosine interacting like 2)
- BCKDK (branched chain keto acid dehydrogenase kinase)
- MTMR6 (myotubularin related protein 6)
- DUSP15 (dual specificity phosphatase 15)
- RPRD1A (regulation of nuclear pre-mRNA domain containing 1A)
- PTP4A1 (protein tyrosine phosphatase 4A1)
- DUSP19 (dual specificity phosphatase 19)
- PTPRD (protein tyrosine phosphatase receptor type D)
- EYA4 (EYA transcriptional coactivator and phosphatase 4)
- PTPRR (protein tyrosine phosphatase receptor type R)
- PDP2 (pyruvate dehydrogenase phosphatase catalytic subunit 2)
- PTPN2 (protein tyrosine phosphatase non-receptor type 2)
- ILKAP (ILK associated serine/threonine phosphatase)
- PTPRU (protein tyrosine phosphatase receptor type U)
- PTP4A2 (protein tyrosine phosphatase 4A2)
- PPM1D (protein phosphatase, Mg2+/Mn2+ dependent 1D)
- PTPRH (protein tyrosine phosphatase receptor type H)
- DUSP11 (dual specificity phosphatase 11)
- PPM1E (protein phosphatase, Mg2+/Mn2+ dependent 1E)
- DUSP29 (dual specificity phosphatase 29)
- A0A1D5RJ78
- PPM1F (protein phosphatase, Mg2+/Mn2+ dependent 1F)
- PTPDC1 (protein tyrosine phosphatase domain containing 1)
- PTPN21 (protein tyrosine phosphatase non-receptor type 21)
- TIMM50 (translocase of inner mitochondrial membrane 50)
- PGP (phosphoglycolate phosphatase)
- CTDSPL (CTD small phosphatase like)
- PTPN7 (protein tyrosine phosphatase non-receptor type 7)
- PTPRE (protein tyrosine phosphatase receptor type E)
- PALD1 (phosphatase domain containing paladin 1)
- TINF2 (TERF1 interacting nuclear factor 2)
- UBASH3B (ubiquitin associated and SH3 domain containing B)
- PTPRQ (protein tyrosine phosphatase receptor type Q)
- PTPN6 (protein tyrosine phosphatase non-receptor type 6)
- CDC25C (cell division cycle 25C)
- PTPN23 (protein tyrosine phosphatase non-receptor type 23)
- LCK (LCK proto-oncogene, Src family tyrosine kinase)
- MTMR7 (myotubularin related protein 7)
- DUSP28 (dual specificity phosphatase 28)
- NEDD8 (NEDD8 ubiquitin like modifier)
- PP2D1 (protein phosphatase 2C like domain containing 1)
- CDC14A (cell division cycle 14A)
- PPM1K (protein phosphatase, Mg2+/Mn2+ dependent 1K)
- EYA2 (EYA transcriptional coactivator and phosphatase 2)
- PTPN4 (protein tyrosine phosphatase non-receptor type 4)
- PTPRG (protein tyrosine phosphatase receptor type G)
- MTMR8 (myotubularin related protein 8)
- PTPRB (protein tyrosine phosphatase receptor type B)
- CTDSP2 (CTD small phosphatase 2)
- TAB1 (TGF-beta activated kinase 1 (MAP3K7) binding protein 1)
- PDXP (pyridoxal phosphatase)
- PTPRO (protein tyrosine phosphatase receptor type O)
- PHPT1 (phosphohistidine phosphatase 1)
- PTPN5 (protein tyrosine phosphatase non-receptor type 5)
- DUSP10 (dual specificity phosphatase 10)
- LOC114675532
- DUSP22 (dual specificity phosphatase 22)
- PTPN13 (protein tyrosine phosphatase non-receptor type 13)
- PTPRZ1 (protein tyrosine phosphatase receptor type Z1)
- CPPED1 (calcineurin like phosphoesterase domain containing 1)
- PTPN18 (protein tyrosine phosphatase non-receptor type 18)
- PPP3CA (protein phosphatase 3 catalytic subunit alpha)
- PPA1 (inorganic pyrophosphatase 1)
- PPM1J (protein phosphatase, Mg2+/Mn2+ dependent 1J)
- PTPN22 (protein tyrosine phosphatase non-receptor type 22)
- MTMR4 (myotubularin related protein 4)
- PPA2 (inorganic pyrophosphatase 2)
- PTPN20 (protein tyrosine phosphatase non-receptor type 20)
- PTPRK (protein tyrosine phosphatase receptor type K)
- PPM1M (protein phosphatase, Mg2+/Mn2+ dependent 1M)
- RNGTT (RNA guanylyltransferase and 5'-phosphatase)
- PHLPP2 (PH domain and leucine rich repeat protein phosphatase 2)
- PPP2CB (protein phosphatase 2 catalytic subunit beta)
- MTMR2 (myotubularin related protein 2)
- F7HB91
- PPTC7 (protein phosphatase targeting COQ7)
- DUSP2 (dual specificity phosphatase 2)
- PPP3CC (protein phosphatase 3 catalytic subunit gamma)
- PPP4C (protein phosphatase 4 catalytic subunit)
- PPP6C (protein phosphatase 6 catalytic subunit)
- PPP3CB (protein phosphatase 3 catalytic subunit beta)
- DUSP23 (dual specificity phosphatase 23)
- RPAP2 (RNA polymerase II associated protein 2)
- DUSP7 (dual specificity phosphatase 7)
- PTPN3 (protein tyrosine phosphatase non-receptor type 3)
- A0A5F8AGB5
- PTPRT (protein tyrosine phosphatase receptor type T)
- RIPK1 (receptor interacting serine/threonine kinase 1)
- MTMR1 (myotubularin related protein 1)
- PTPRA (protein tyrosine phosphatase receptor type A)
- DUSP5 (dual specificity phosphatase 5)
- DUSP3 (dual specificity phosphatase 3)
- PHLPP1 (PH domain and leucine rich repeat protein phosphatase 1)
- PTPRC (protein tyrosine phosphatase receptor type C)
- PTPN9 (protein tyrosine phosphatase non-receptor type 9)
- DUSP13B (dual specificity phosphatase 13B)
- ATF6 (activating transcription factor 6)
- PGAM5 (PGAM family member 5, mitochondrial serine/threonine protein phosphatase)
- CDC14C (cell division cycle 14C)
- CDC14B (cell division cycle 14B)
- SH3BP1 (SH3 domain binding protein 1)
- PTPRN (protein tyrosine phosphatase receptor type N)
- MDP1 (magnesium dependent phosphatase 1)
- SKP1 (S-phase kinase associated protein 1)
- PTPN14 (protein tyrosine phosphatase non-receptor type 14)
- CTDSP1 (CTD small phosphatase 1)
- EYA3 (EYA transcriptional coactivator and phosphatase 3)
- PPP1CC (protein phosphatase 1 catalytic subunit gamma)
- DUSP12 (dual specificity phosphatase 12)
- DUSP14 (dual specificity phosphatase 14)
- CTDNEP1 (CTD nuclear envelope phosphatase 1)
- DUSP18 (dual specificity phosphatase 18)
- A0A1D5QN23
- PTPRN2 (protein tyrosine phosphatase receptor type N2)
- SLC11A1 (solute carrier family 11 member 1)
- EYA1 (EYA transcriptional coactivator and phosphatase 1)
- RPRD1B (regulation of nuclear pre-mRNA domain containing 1B)

Identifier: GO:0004721
Synonyms: phosphoprotein phosphohydrolase activity; protein phosphatase activity
Parent terms: is a phosphatase activity; is a catalytic activity, acting on a protein
Child terms with annotated genes: protein serine/threonine phosphatase activity (96); protein tyrosine phosphatase activity (104); protein tyrosine/serine/threonine phosphatase activity (79); protein tyrosine/threonine phosphatase activity (7); transmembrane receptor protein phosphatase activity (8); MAP kinase phosphatase activity (19); [3-methyl-2-oxobutanoate dehydrogenase (lipoamide)]-phosphatase activity (1); myosin-light-chain-phosphatase activity (1); protein histidine phosphatase activity (1); histone phosphatase activity (3)
